TMPRSS13 (Homo sapiens): relations recorded in curated interaction databases

TMPRSS13 interacts with ADAM10 (BioGRID) [PMID 33961781]; ADAM9 (BioGRID) [PMID 33961781]; ADAMTS1 (BioGRID) [PMID 33961781]; ADPGK (BioGRID) [PMID 33961781]; AIRE (BioGRID) [PMID 23443559]; ALCAM (BioGRID) [PMID 33961781]; ALG9 (BioGRID) [PMID 33961781]; ARL2BP (BioGRID) [PMID 33961781]; B4GALT1 (BioGRID) [PMID 33961781]; B4GALT4 (BioGRID) [PMID 33961781]; B4GALT5 (BioGRID) [PMID 33961781]; B4GALT7 (BioGRID) [PMID 33961781]; BPNT2 (BioGRID) [PMID 33961781]; C1GALT1 (BioGRID) [PMID 33961781]; C1GALT1C1 (BioGRID) [PMID 33961781]; CANT1 (BioGRID) [PMID 33961781]; CCPG1 (BioGRID) [PMID 33961781]; CDK5RAP3 (BioGRID) [PMID 33961781]; CETN3 (BioGRID) [PMID 33961781]; CLSTN1 (BioGRID) [PMID 33961781]; COCH (BioGRID) [PMID 33961781]; CPE (BioGRID) [PMID 33961781]; CTSL (BioGRID) [PMID 33961781]; CTSV (BioGRID) [PMID 33961781]; DAG1 (BioGRID) [PMID 33961781].
TMPRSS13 interacts with DCBLD2 (BioGRID) [PMID 33961781]; DNAJB9 (BioGRID) [PMID 33961781]; EFNA5 (BioGRID) [PMID 33961781]; EMC1 (BioGRID) [PMID 33961781]; EOGT (BioGRID) [PMID 33961781]; EPHB4 (BioGRID) [PMID 33961781]; ERO1B (BioGRID) [PMID 33961781]; EXT1 (BioGRID) [PMID 33961781]; EXT2 (BioGRID) [PMID 33961781]; EXTL2 (BioGRID) [PMID 33961781]; FAM131B (BioGRID) [PMID 33961781]; FAM177A1 (BioGRID) [PMID 33961781]; FKBP14 (BioGRID) [PMID 33961781]; FUT8 (BioGRID) [PMID 33961781]; GALNT16 (BioGRID) [PMID 33961781]; GALNT2 (BioGRID) [PMID 33961781]; GALNT7 (BioGRID) [PMID 33961781]; GCNT1 (BioGRID) [PMID 33961781]; GINM1 (BioGRID) [PMID 33961781]; GLCE (BioGRID) [PMID 33961781]; GLT8D2 (BioGRID) [PMID 33961781]; GPC2 (BioGRID) [PMID 33961781]; GPC4 (BioGRID) [PMID 33961781]; GPC6 (BioGRID) [PMID 33961781]; HAPLN3 (BioGRID) [PMID 33961781].
TMPRSS13 interacts with IGSF3 (BioGRID) [PMID 33961781]; IL4I1 (BioGRID) [PMID 888800000487]; IL6ST (BioGRID) [PMID 33961781]; INHBE (BioGRID) [PMID 33961781]; ITGA5 (BioGRID) [PMID 33961781]; KIF20A (BioGRID) [PMID 31586073]; LDLR (BioGRID) [PMID 33961781]; LIMD1 (BioGRID) [PMID 33961781]; LMAN1 (BioGRID) [PMID 33961781]; LMF2 (BioGRID) [PMID 33961781]; LRIG3 (BioGRID) [PMID 33961781]; LRP10 (BioGRID) [PMID 33961781]; LRP11 (BioGRID) [PMID 33961781]; LRP12 (BioGRID) [PMID 33961781]; LRRK2 (IntAct) [PMID 31046837]; LSR (BioGRID) [PMID 33961781]; MAN1A1 (BioGRID) [PMID 33961781]; MANEAL (BioGRID) [PMID 33961781]; MAPT (IntAct) [PMID 35063084]; MFGE8 (BioGRID) [PMID 33961781]; MGAT1 (BioGRID) [PMID 33961781]; MGAT2 (BioGRID) [PMID 33961781]; MGAT5 (BioGRID) [PMID 33961781]; NECTIN2 (BioGRID) [PMID 33961781]; NEDD1 (BioGRID) [PMID 23443559].
TMPRSS13 interacts with NOMO1 (BioGRID) [PMID 33961781]; NOMO3 (BioGRID) [PMID 33961781]; NRP2 (BioGRID) [PMID 33961781]; OAF (BioGRID) [PMID 33961781]; PCOLCE2 (BioGRID) [PMID 33961781]; PLAT (BioGRID) [PMID 33961781]; POGLUT1 (BioGRID) [PMID 33961781]; POMK (BioGRID) [PMID 33961781]; POT1 (BioGRID) [PMID 20811636]; PPT2 (BioGRID) [PMID 33961781]; PSMD14 (BioGRID) [PMID 30745168]; PTGFRN (BioGRID) [PMID 33961781]; PTPRK (BioGRID) [PMID 33961781]; PTPRS (BioGRID) [PMID 33961781]; SERPINF1 (BioGRID) [PMID 33961781]; SEZ6L2 (BioGRID) [PMID 33961781]; SIGMAR1 (BioGRID) [PMID 33961781]; SKAP2 (BioGRID) [PMID 33961781]; SPON1 (BioGRID) [PMID 33961781]; ST6GALNAC4 (BioGRID) [PMID 33961781]; STC2 (BioGRID) [PMID 33961781]; SUN1 (BioGRID) [PMID 33961781]; SUN2 (BioGRID) [PMID 33961781]; TGFBR3 (BioGRID) [PMID 33961781]; TIMP3 (BioGRID) [PMID 33961781].
TMPRSS13 interacts with TOR1A (BioGRID) [PMID 33961781]; TOR3A (BioGRID) [PMID 33961781]; TTC17 (BioGRID) [PMID 33961781]; TXNDC15 (BioGRID) [PMID 33961781]; UFL1 (BioGRID) [PMID 33961781]; VCP (BioGRID) [PMID 23443559].